microRNA set: CACUGUC
Species: Homo sapiens
Database: miEAA, miRBase Seed family mature

microRNAs (1):
hsa-miR-6760-3p
